PLAGL1 (PLAG1 like zinc finger 1)
Homo sapiens, ChEA3 tissue library, prostate

Content: genes co-expressed with the factor in samples of this tissue

Co-expressed genes (300):
ZNF655, MAML2, PHACTR2, ATXN7, SLMAP, USP53, SYTL4, DMTF1, CARINH, ATXN1, RORA, CFLAR, EGR1, FBXO32, BCL2, NFKBIZ, PALLD, BAZ2B, SYNE1, RUFY3, ZNF292, GSAP, MACF1, TACC1, SOS1,
FOXO1, KMT2A, MEIS1, INO80D, REL, RBPMS, ARID1B, CYLD, SMG1, RBMS1, MTUS1, CLEC2D, TRIM38, NIPBL, LRRC4, NHSL2, APOL6, PREX2, TSHZ2, RGPD6, REV3L, ADAMTS9, AHI1, AOPEP, TPM4,
DLC1, VMP1, ZBTB20, RUNX1, ALPK1, ABI2, NPIPB4, RBFOX2, ITGA1, CHD9, IL6ST, DST, RP11-274B21.1, GPM6B, FAM120B, CHD2, NHS, BNC2, SYNPO2, LPP, TET2, ZFP36, RASGEF1B, MRNIP, DENND3,
AUTS2, CEP68, ZEB2, PNISR, SPDYE16, TCF4, PLA2R1, LRRTM2, SHROOM4, RNF152, SPTBN1, TSC22D2, TIAM2, FOSL2, ADAM28, ETV6, PPP1R12B, SECISBP2, BRWD3, NPAS2, GPRASP1, ZNF662, ZNF532, ARMCX4, CEP95,
LRCH1, SIK3, DOCK5, TRIM56, AHNAK, CRISPLD2, LRCH3, PIEZO2, ARHGAP26, CREBRF, MYO9A, FAT4, AFDN, PBX1, ANKRD36, ETF1P2, SLC8A1, WDR27, STAG3, ZNF516, PLEKHH2, USP34, NKTR, TNS1, EMP1,
PCSK7, SP100, HOOK3, POLR2J3, SH3D19, COL4A4, AC009060.1, COL4A3, TCF7L2, DMD, RGPD5, SHPRH, PARP8, RNF213, PAPPA, PHC3, FGFR1, RESF1, GPATCH2L, TRAF1, SLF2, ABCA5, MBD5, TAB2, AKAP13,
FILIP1L, RAB11FIP1P1, PDE5A, LDLRAD4, PRSS48, DDX3P1, INSR, TRANK1, PARVA, ERAP1, RUNX1T1, THADA, SAMD4A, SERPINB9, TCF7, MPDZ, HECA, LAMA4, EP300, RP11-188C12.2, CSPG4P12, AC073333.1, STARD9, TPM1, ZEB1,
CDKL5, SATB1, NEDD9, RP11-347C12.1, SETD2, NDEL1, DAB2, RBMS3, SLC2A3, ATXN3, ZKSCAN8, MAGI2, ANKRD36B, FNBP1, KDM7A, ENOSF1, UACA, SORBS1, PCDHGB7, SYNJ2, DDX17, ZNF407, BHLHE40, ZNF83, MEF2A,
CPED1, SLIT2, UTY, FBXL7, RBM33, TTLL3, KMT2E, ZNF331, PRKCE, NPIPB5, CHD7, ANKRD12, SMG1P1, AKNA, DNHD1, ZNF562, KANSL1, RAPGEF2, CD93, SETBP1, FER, SORBS2, GTF2IRD2, WSB1, MDM4,
RP11-9J18.1, BOD1L1, SOD2, EGR3, ERC1, ASH1L, BLTP1, N4BP2L2, ZNF333, RHOQ, SVIL, GOLGA8N, NPHP3, MTMR10, RNF217, PARP6, ZNF814, PLEKHA5, ZNF483, CREB3L2, AL136097.1, CYP3A5, NOTCH2NLA, EVA1C, KANK1,
FRMD4A, FOSB, SCN7A, RIMKLB, THSD4, ACOT11, ARL10, RGPD8, COA1, TCP11L2, AGO3, SCHIP1, GPRIN3, SPATA31G1, LARGE1, NFAT5, HIC1, TMEM106A, AMPD3, PTCHD1, TEP1, EOGT, BRAF, EHBP1L1, RREB1,
APOL4, WDFY2, KLF8, SMG6, FRMD4B, TSHZ3, MYOCD, MLYCD, COL27A1, AKR1B15, SLC22A5, ENTPD4, TVP23C, SMG1P3, KLF6, ZSWIM6, SMAD2, ZNF767P, ABCA8, CLMN, AASS, IRF1, PHLDB1, WTIP, ANKRD44
